glial cell projection
Sus scrofa, Gene Ontology annotations

A prolongation or process extending from a glial cell.

Identifier: GO:0097386
Parent terms: is a plasma membrane bounded cell projection
Child terms with annotated genes: astrocyte projection (7)
Aspect: cellular component
Evidence codes: IBA biological aspect of ancestor; IEA electronic annotation

Genes annotated directly (1):
- CNTF (ciliary neurotrophic factor): is active in, IBA

Genes annotated directly: located in, IEA (5):
CRB1, FYN, GFAP, SCN7A, TMEM50A

Further genes annotated to more specific terms (6):
- CLCN2 (chloride voltage-gated channel 2)
- ATP1B2 (ATPase Na+/K+ transporting subunit beta 2)
- MLC1 (modulator of VRAC current 1)
- KCNJ10 (potassium inwardly rectifying channel subfamily J member 10)
- HEPACAM (hepatic and glial cell adhesion molecule)
- PINK1 (PTEN induced kinase 1)
